Set: SET domain
Species: Homo sapiens
Database: Harmonizome dataset InterPro Predicted Protein Domain Annotations
Link: https://www.ebi.ac.uk/interpro/entry/IPR001214
Set type: protein domain
Association: protein-protein domain associations by sequence similarity to domain signatures
Measurement: association by computational motif search

Genes (50):
SETD5 EHMT2 PRDM15 PRDM1 EZH2 PRDM7 SMYD5 PRDM14 SETDB2 SETD1B SETD9 SMYD2 NSD1 KMT5C EZH1 SETD2 SETMAR EHMT1 SMYD4 PRDM16 KMT5A SETDB1 KMT2D PRDM8 KMT5B
SMYD1 PRDM6 PRDM12 SETD4 SETD6 KMT2C SMYD3 KMT2B KMT2A SETD1A PRDM11 SETD3 KMT2E SETD7 PRDM9 PRDM5 NSD3 SUV39H2 ASH1L PRDM10 PRDM13 NSD2 PRDM4 SUV39H1 PRDM2
